Organism: Danio rerio
Source: Gene Ontology annotations
Aspect: cellular component
Evidence codes: IBA biological aspect of ancestor

Genes annotated directly: is active in, IBA (4):
lcp1 pls1 pls3 rflnb

Further genes annotated to more specific terms (24):
afap1, afap1l1a, bloc1s6, coro1cb, daam1b, dctn4, dixdc1b, dst, evla, evlb, fermt2, fhl3a, fhl3b, gas2l1, gas2l2, palld, pdlim2, pdlim3b, pdlim7, si:ch211-218o21.4, si:ch211-236d3.4, xirp1, xirp2a, zyx

GO term: actin filament bundle
An assembly of actin filaments that are on the same axis but may be oriented with the same or opposite polarities and may be packed with different levels of tightness.
Identifier: GO:0032432
Parent terms: is a cellular anatomical structure; part of actin cytoskeleton
Child terms with annotated genes: contractile actin filament bundle (24)
